# Decreased Susceptibility To Retroviridae Infection MP:0020935

Organism: Mus musculus
Source: Enrichr library MGI Mammalian Phenotype Level 4 2024
Set type: genes associated with a phenotype
Resource: http://www.informatics.jax.org/

Genes (9):
APOBEC3B, Ccr5, Cxcr4, Ddit3, Gab2, Grb2, HLA-DOB, Mst1r, Zfp639
